GO term: regulation of cell cycle process
Species: Schizosaccharomyces pombe
Database: Gene Ontology annotations
Description: Any process that modulates a cellular process that is involved in the progression of biochemical and morphological phases and events that occur in a cell during successive cell replication or nuclear replication events.
Identifier: GO:0010564
Parent terms: is a regulation of cell cycle
Regulates: regulates cell cycle process
Child terms with annotated genes: regulation of sister chromatid cohesion (7); regulation of mitotic nuclear division (31); regulation of reciprocal meiotic recombination (7); negative regulation of cell cycle process (117); regulation of telomere maintenance via semi-conservative replication (1); regulation of cytokinesis (36); regulation of spindle elongation (6); regulation of cytokinetic process (27); regulation of nuclear cell cycle DNA replication (9); regulation of ascospore formation (2); regulation of meiotic nuclear division (9); regulation of chromosome segregation (50); regulation of attachment of spindle microtubules to kinetochore (10); regulation of ascospore wall beta-glucan biosynthetic process (2); positive regulation of cell cycle process (87); regulation of spindle organization (5); regulation of cell cycle switching, mitotic to meiotic cell cycle (17); regulation of cell cycle phase transition (124); regulation of ascospore-type prospore membrane formation (2); regulation of mitotic recombination-dependent replication fork processing (4); regulation of meiotic DNA double-strand break formation (3); regulation of mitotic chromosome condensation (2); regulation of mitotic nuclear envelope disassembly (2)
Aspect: biological process
Evidence codes: IEA electronic annotation

Genes annotated directly (2):
- sid2 (serine/threonine protein kinase (NDR family) Sid2): involved in, IEA
- mug27 (protein kinase Mug27/Slk1): involved in, IEA

Further genes annotated to more specific terms (189):
set9, sck2, zds1, sds22, pck1, mad2, pop2, SPOM_SPBC577.03C, ulp1, rfc4, rad9, pph3, rga7, sid4, cdc16, gsk3, cdt1, gcn1, rho1, sfr1, pom1, sos7, tor1, rgf2, ppb1,
bub3, chk1, pab1, dad3, cdc2, dnt1, rfc5, cut2, mph1, tel1, puc1, tsc2, sty1, hus1, spc7, etd1, ada2, bir1, mob1, dfp1, cdc42, scd1, pit1, nuc2, slp1,
swi1, clr6, tsc1, klp6, cdr1, hhp1, zfs1, rad4, cig1, nur1, spg1, fkh2, par2, hta1, cdr2, cmk2, les1, asp1, kin1, skp1, cdc11, ctp1, pef1, sid1, rad17,
fin1, ppk18, cdc45, ubc4, mad3, apc2, tor2, rgf3, ssp2, crs1, mre11, pmk1, syt22, klp5, clg1, mpr1, pat1, cut12, cdc7, mat1-Mi, rad26, mek1, plo1, ssu72, cig2,
eme1, dhp1, apc11, cdc13, cds1, shk1, cdc25, ppc89, dma1, wis1, gcn2, byr1, arf6, ark1, hta2, hhp2, cmk1, cdc14, cut4, crb2, mei4, lkh1, cdc10, atf1, gef1,
dsk1, mrc1, dis2, rum1, mfr1, ase1, srk1, rqh1, nup60, sor1, bub1, hcn1, byr4, ubc11, pic1, mdb1, nbs1, psl1, rad25, pas1, pom2, rfc3, mes1, csi1, csk1,
nif1, alm1, srw1, dad1, rad24, gtr2, sds23, sin1, gtr1, SPOM_SPAC6B12.13, swi3, igo1, pyp3, mik1, rad3, cek1, elg1, par1, psy2, pof3, pim1, its3, rad1, ssp1, wee1,
clp1, rad50, pdk1, imp1, ppa2, hsk1, mad1, cut23, pka1, cut9, rfc2, mus81, apc5, mcs4
